compare switcher vs non-switchers in CMS4
Homo sapiens, Enrichr library Enrichr Users Contributed Lists 2020

Set type: gene lists contributed by users
Resource: https://maayanlab.cloud/Enrichr

Genes (37):
- ABCC8 (ATP binding cassette subfamily C member 8)
- ALS2CL (ALS2 C-terminal like)
- ARRDC1 (arrestin domain containing 1)
- CALCOCO2 (calcium binding and coiled-coil domain 2)
- CD36 (CD36 molecule (CD36 blood group))
- EFNA1 (ephrin A1)
- EPPK1 (epiplakin 1)
- ERN2 (endoplasmic reticulum to nucleus signaling 2)
- FABP5 (fatty acid binding protein 5)
- FABP5P3 (fatty acid binding protein 5 pseudogene 3)
- FKBP5 (FKBP prolyl isomerase 5)
- FMO2 (flavin containing dimethylaniline monoxygenase 2)
- GALE (UDP-galactose-4-epimerase)
- HID1 (HID1 domain containing)
- HS3ST5 (heparan sulfate-glucosamine 3-sulfotransferase 5)
- LYVE1 (lymphatic vessel endothelial hyaluronan receptor 1)
- MROH1 (maestro heat like repeat family member 1)
- NBEAL2 (neurobeachin like 2)
- NUCB2 (nucleobindin 2)
- PAPPA2 (pappalysin 2)
- PEG10 (paternally expressed 10)
- PI15 (peptidase inhibitor 15)
- PIK3C2B (phosphatidylinositol-4-phosphate 3-kinase catalytic subunit type 2 beta)
- PKP3 (plakophilin 3)
- RPH3A (rabphilin 3A)
- SACK1H (scaffolding CK1 anchoring protein H)
- SCNN1A (sodium channel epithelial 1 subunit alpha)
- SLC5A10 (solute carrier family 5 member 10)
- SMTNL2 (smoothelin like 2)
- SST (somatostatin)
- SWAP70 (switching B cell complex subunit SWAP70)
- TFF1 (trefoil factor 1)
- TFPI (tissue factor pathway inhibitor)
- TMEM63A (transmembrane protein 63A)
- TNR (tenascin R)
- TPH1 (tryptophan hydroxylase 1)
- USP43 (ubiquitin specific peptidase 43)
